GO term: acetylglucosaminyltransferase activity
Species: Dictyostelium discoideum
Database: Gene Ontology annotations
Description: Catalysis of the transfer of an N-acetylglucosaminyl residue from UDP-N-acetyl-glucosamine to a sugar.
Identifier: GO:0008375
Synonyms: GlcNAc transferase activity
Parent terms: is a UDP-glycosyltransferase activity; is a hexosyltransferase activity
Child terms with annotated genes: alpha-1,3-mannosylglycoprotein 2-beta-N-acetylglucosaminyltransferase activity (3); beta-1,4-mannosylglycoprotein 4-beta-N-acetylglucosaminyltransferase activity (4); phosphatidylinositol N-acetylglucosaminyltransferase activity (2); Skp1-protein-hydroxyproline N-acetylglucosaminyltransferase activity (1); protein O-acetylglucosaminyltransferase activity (1)
Aspect: molecular function
Evidence codes: IDA direct assay; IEA electronic annotation

Genes annotated directly (4):
- gnt3 (GlcNAc transferase): enables, IEA
- gnt4 (GlcNAc transferase): enables, IEA
- DDB_G0270282 (hypothetical protein): enables, IEA
- gnt1 (GlcNAc transferase): enables, IDA (has input fpaA; has input UniProtKB:Q557E4) PMID:10593934; IDA (has input fpaA; has input UniProtKB:Q557E4) PMID:12244115

Further genes annotated to more specific terms (7):
gnt5 gnt6 gnt7 gnt8 pigA pigC spyA
